Organism: Homo sapiens
Source: miEAA, miRTarBase mature

microRNAs (32):
- hsa-miR-3924
- hsa-miR-484
- hsa-miR-6512-3p
- hsa-miR-5093
- hsa-miR-196a-3p
- hsa-miR-548j-3p
- hsa-miR-3664-5p
- hsa-miR-5590-3p
- hsa-miR-6501-3p
- hsa-miR-548ae-3p
- hsa-miR-548am-3p
- hsa-miR-508-5p
- hsa-miR-451b
- hsa-miR-6849-3p
- hsa-miR-410-3p
- hsa-miR-122-5p
- hsa-miR-142-5p
- hsa-miR-4522
- hsa-miR-5011-5p
- hsa-miR-190a-3p
- hsa-miR-548aq-3p
- hsa-miR-3688-3p
- hsa-miR-6720-5p
- hsa-miR-4432
- hsa-miR-548ah-3p
- hsa-miR-3135a
- hsa-miR-548aj-3p
- hsa-miR-4696
- hsa-miR-4742-3p
- hsa-miR-548x-3p
- hsa-miR-766-3p
- hsa-miR-6507-3p

microRNA set: GTF2B
